# IkappaB kinase complex

Organism: Bos taurus
Source: Gene Ontology annotations
Aspect: cellular component
Evidence codes: IBA biological aspect of ancestor; IEA electronic annotation

A trimeric protein complex that phosphorylates inhibitory-kappaB (I-kappaB) proteins. The complex is composed of two kinase subunits (alpha and beta) and a regulatory gamma subunit (also called NEMO). In a resting state, NF-kappaB dimers are bound to inhibitory IKB proteins, sequestering NF-kappaB in the cytoplasm. Phosphorylation of I-kappaB targets I-kappaB for ubiquitination and proteasomal degradation, thus releasing the NF-kappaB dimers, which can translocate to the nucleus to bind DNA and regulate transcription.

Genes annotated directly (5):
- IKBKG (inhibitor of nuclear factor kappa B kinase regulatory subunit gamma): part of, IBA
- PYCARD (PYD and CARD domain containing): colocalizes with, IEA
- IKBKB (inhibitor of nuclear factor kappa B kinase subunit beta): part of, IBA
- CHUK (component of inhibitor of nuclear factor kappa B kinase complex): part of, IBA
- ERC1 (ELKS/RAB6-interacting/CAST family member 1): part of, IEA

Identifier: GO:0008385
Synonyms: heterotrimeric IKK complex; IKK complex; trimeric IKK complex
Parent terms: is a serine/threonine protein kinase complex; part of cytosol
